Gene set: MK-0524
Species: Homo sapiens
Database: Harmonizome dataset CTD Gene-Chemical Interactions
Link: http://ctdbase.org/detail.go?type=chem&acc=C518174
Set type: chemical
Association: gene-chemical associations by manual literature curation
Measurement: association by literature curation

Genes (7):
UGT1A1, CYP2C9, CYP3A4, UGT1A3, PTGDR, UGT1A9, UGT2B7
